# MP_ENLARGED_ALLANTOIS

Organism: Mus musculus
Source: MSigDB 2026.2.Mm, Mammalian Phenotype Ontology

increased size of the fetal membrane which contributes to the formation of the umbilical cord and placental blood vessels

Members (15):
Mixl1 Fgfr2 Fgfr1 Rapgef2 Hsd17b12 Csk Hira Hand1 Nr6a1 Pten Plpp3 Brca2 Chrd Ptk2 Rtel1

Exact source: MP:0004556
